Disease: platelet-type bleeding disorder 18
Species: Caenorhabditis elegans
Database: Alliance of Genome Resources disease annotations
Description: A blood platelet disease characterized by autosomal recessive inheritance of mucocutaneous bleeding, prolonged and severe epistaxis, hematomas and bleeding after tooth extraction that has material basis in homozygous mutation in the RASGRP2 gene on chromosome 11q13.
Identifier: DOID:0111051
Synonyms: BDPLT18; bleeding disorder due to calcium- and DAG-regulated guanine exchange factor-1 deficiency; bleeding disorder due to CalDAG-GEFI deficiency; RASGRP2-related condition
Parent terms: is a autosomal recessive disease; is a blood platelet disease; is a Inherited Blood Coagulation Disease; is a Hemorrhage
Evidence codes: IEA electronic annotation

Associated genes (1):
- rgef-1 (Ras guanyl-releasing protein 3): implicated via orthology, IEA based on RASGRP2 (Hsa)
